HSD11B1 (Homo sapiens): relations recorded in MSigDB transcription factor motif sets

HSD11B1 has its expression controlled by ALX4; ATF1; ATF3; CEBPA; CEBPG; ETS2; FOXF2; FOXJ2; FOXM1; FOXQ1; GFI1; HAND1; HNF1A; LEF1; MAFG; MAZ; MEF2A; MEIS1; PAX4; REPIN1; SOX5; SOX9; SRY; STAT4; STAT6.
HSD11B1 has its expression controlled by TAL1; TCF12; TCF3; TCF4; TFAP4; TP53.